Pathway: citric acid cycle pathway
Species: Rattus norvegicus
Database: Rat Genome Database Pathway Ontology annotations
Description: The series of chemical reactions that are central to all aerobic cells and constitute the citric acid cycle. Also known as the tricarboxylic acid cycle (TCA) or Krebs cycle, it is the center of convergence for all molecular fuels.
Identifier: PW:0000026
Parent terms: is a energy metabolic pathway; part of energy homeostasis pathway
Child terms with annotated genes: altered citric acid cycle pathway (3)
Evidence codes: IDA direct assay; IEA electronic annotation; ISO sequence orthology

Genes annotated directly (12):
- Dld (dihydrolipoamide dehydrogenase): IEA from KEGG; ISO from SMPDB; ISO PMID:10672230
- Dlst (dihydrolipoamide S-succinyltransferase): IEA from KEGG; ISO from SMPDB; ISO PMID:10672230
- Fh (fumarate hydratase): ISO from SMPDB
- Mpc1 (mitochondrial pyruvate carrier 1): ISO from SMPDB
- Ogdh (oxoglutarate dehydrogenase): IEA from KEGG; ISO from SMPDB; ISO PMID:10672230
- Sdha (succinate dehydrogenase complex flavoprotein subunit A): IEA from KEGG; ISO from SMPDB; ISO PMID:16143825
- Sdhb (succinate dehydrogenase complex iron sulfur subunit B): IEA from KEGG; ISO from SMPDB; ISO PMID:16143825
- Sdhc (succinate dehydrogenase complex subunit C): IEA from KEGG; ISO from SMPDB; ISO PMID:16143825
- Sdhd (succinate dehydrogenase complex subunit D): IEA from KEGG; ISO from SMPDB; ISO PMID:16143825
- Sucla2 (succinate-CoA ligase ADP-forming subunit beta): IDA PMID:17403370; IEA from KEGG
- Suclg1 (succinate-CoA ligase GDP/ADP-forming subunit alpha): IDA PMID:17403370; IEA from KEGG; ISO from SMPDB
- Suclg2 (succinate-CoA ligase GDP-forming subunit beta): IDA PMID:17403370; IEA from KEGG; ISO from SMPDB

Genes annotated directly: IEA from KEGG (9):
Pck1, Idh2, Ogdhl, Pck2, Pdha2, Mdh1, Idh1, Acly, Aco1

Genes annotated directly: IEA from KEGG; ISO from SMPDB (10):
Mdh2, Pdha1, Cs, Idh3a, Idh3g, Dlat, Pc, Aco2, Pdhb, Idh3b
